Organism: Homo sapiens
Source: Enrichr library Rare Diseases AutoRIF Gene Lists
Set type: genes associated with a disease
Resource: https://amp.pharm.mssm.edu/geneshot/

Genes (14):
- ADH4 (alcohol dehydrogenase 4 (class II), pi polypeptide)
- AGA (aspartylglucosaminidase)
- C3 (complement C3)
- CD4 (CD4 molecule)
- COIL (coilin)
- DHRS9 (dehydrogenase/reductase 9)
- IL3RA (interleukin 3 receptor subunit alpha)
- ITCH (itchy E3 ubiquitin protein ligase)
- LPP (LIM domain containing preferred translocation partner in lipoma)
- MMP1 (matrix metallopeptidase 1)
- MMP2 (matrix metallopeptidase 2)
- MMP7 (matrix metallopeptidase 7)
- MMP9 (matrix metallopeptidase 9)
- RARA (retinoic acid receptor alpha)

Set: Central centrifugal cicatricial alopecia
